# NONMMUG002493

Organism: Mus musculus
Source: miEAA, NPInter precursor

microRNAs (6):
- mmu-mir-302a
- mmu-mir-455
- mmu-mir-29a
- mmu-mir-421
- mmu-mir-145a
- mmu-mir-222
